protein sequestering activity
Gallus gallus, Gene Ontology annotations

Binding to a protein to prevent it from interacting with other partners or to inhibit its localization to the area of the cell or complex where it is active.

Identifier: GO:0140311
Parent terms: is a molecular sequestering activity
Aspect: molecular function
Evidence codes: IBA biological aspect of ancestor; IEA electronic annotation; ISS sequence or structural similarity

Genes annotated directly (8):
- DZIP1 (DAZ interacting zinc finger protein 1): enables, IBA; IEA
- LAPTM5 (lysosomal protein transmembrane 5): enables, IBA; IEA
- INHA (inhibin alpha subunit): contributes to, IEA
- INHBA (inhibin beta A subunit): contributes to, IEA
- YWHAZ (tyrosine 3-monooxygenase/tryptophan 5-monooxygenase activation protein zeta): enables, ISS; IEA
- NFKBIA (NFKB inhibitor alpha): enables, IBA; ISS
- YWHAG (tyrosine 3-monooxygenase/tryptophan 5-monooxygenase activation protein gamma): enables, IEA; ISS
- SMO (smoothened, frizzled class receptor): enables, IEA; ISS

Genes annotated directly: enables, IEA (29):
- A0A8V1AA19
- BRAP (BRCA1 associated protein)
- CD59 (CD59 molecule)
- CER1 (cerberus 1, DAN family BMP antagonist)
- CLU (clusterin)
- CTNND1 (catenin delta 1)
- DBN1 (drebrin 1)
- GATSL3 (GATS protein like 3)
- GREM1 (gremlin 1, DAN family BMP antagonist)
- HSPA5 (heat shock 70kDa protein 5 (glucose-regulated protein, 78kDa))
- IMPACT (impact RWD domain protein)
- INSIG1 (insulin induced gene 1)
- INSIG2 (insulin induced gene 2)
- KIF1BP (KIF1 binding protein)
- LRRC15 (leucine rich repeat containing 15)
- MGRN1 (mahogunin ring finger 1)
- PDCD5 (programmed cell death 5)
- PLIN1 (perilipin 1)
- SAG (S-antigen visual arrestin)
- SESN2 (sestrin 2)
- SFN (stratifin)
- SMAD6 (SMAD family member 6)
- SQSTM1 (sequestosome 1)
- TARBP2 (TARBP2, RISC loading complex RNA binding subunit)
- TTC36 (tetratricopeptide repeat domain 36)
- UPF3A (UPF3A regulator of nonsense mediated mRNA decay)
- YWHAB (tyrosine 3-monooxygenase/tryptophan 5-monooxygenase activation protein beta)
- YWHAE (tyrosine 3-monooxygenase/tryptophan 5-monooxygenase activation protein epsilon)
- ZNFX1 (zinc finger NFX1-type containing 1)

Genes annotated directly: enables, IBA (8):
TMSB15B, TMSB4X, NFKBIE, FRMD1, PXN, TMSB4B, STK11IP, FRMD6
